Organism: Homo sapiens
Source: Harmonizome dataset GO Biological Process Annotations
Set type: biological process
Association: gene-biological process associations from curated gene annotations
Measurement: association by literature curation

Genes (16):
- ADCY1 (adenylate cyclase 1)
- ADCY10 (adenylate cyclase 10)
- ADCY2 (adenylate cyclase 2)
- ADCY3 (adenylate cyclase 3)
- ADCY4 (adenylate cyclase 4)
- ADCY5 (adenylate cyclase 5)
- ADCY6 (adenylate cyclase 6)
- ADCY7 (adenylate cyclase 7)
- ADCY8 (adenylate cyclase 8)
- ADCY9 (adenylate cyclase 9)
- ADM (adrenomedullin)
- ADORA2A (adenosine A2a receptor)
- CALCRL (calcitonin receptor like receptor)
- RAMP2 (receptor activity modifying protein 2)
- TAAR1 (trace amine associated receptor 1)
- UCN2 (urocortin 2)

Gene list: camp biosynthetic process
The chemical reactions and pathways resulting in the formation of the nucleotide cAMP (cyclic AMP, adenosine 3',5'-cyclophosphate). (Gene Ontology, GO_0006171)
Link: http://amigo.geneontology.org/amigo/term/GO:0006171
